Organism: Homo sapiens
Source: miEAA, miRTarBase mature

microRNAs (65):
- hsa-miR-1224-3p
- hsa-miR-1236-3p
- hsa-miR-1260a
- hsa-miR-1260b
- hsa-miR-1273h-5p
- hsa-miR-133a-3p
- hsa-miR-149-3p
- hsa-miR-150-5p
- hsa-miR-1827
- hsa-miR-1910-3p
- hsa-miR-2116-3p
- hsa-miR-2276-5p
- hsa-miR-24-3p
- hsa-miR-2467-3p
- hsa-miR-30b-3p
- hsa-miR-30c-1-3p
- hsa-miR-30c-2-3p
- hsa-miR-3122
- hsa-miR-3612
- hsa-miR-3620-3p
- hsa-miR-3689a-3p
- hsa-miR-3689b-3p
- hsa-miR-3689c
- hsa-miR-3913-5p
- hsa-miR-3937
- hsa-miR-4281
- hsa-miR-4284
- hsa-miR-4486
- hsa-miR-450a-1-3p
- hsa-miR-4649-5p
- hsa-miR-4713-5p
- hsa-miR-4728-5p
- hsa-miR-4743-5p
- hsa-miR-4793-3p
- hsa-miR-504-5p
- hsa-miR-508-5p
- hsa-miR-532-3p
- hsa-miR-583
- hsa-miR-6089
- hsa-miR-642a-5p
- hsa-miR-650
- hsa-miR-6511a-5p
- hsa-miR-6512-3p
- hsa-miR-6513-5p
- hsa-miR-661
- hsa-miR-6720-5p
- hsa-miR-6729-5p
- hsa-miR-6779-5p
- hsa-miR-6780a-5p
- hsa-miR-6785-5p
- hsa-miR-6788-5p
- hsa-miR-6799-5p
- hsa-miR-6808-5p
- hsa-miR-6849-3p
- hsa-miR-6883-5p
- hsa-miR-6892-3p
- hsa-miR-6893-5p
- hsa-miR-7106-5p
- hsa-miR-7152-3p
- hsa-miR-766-3p
- hsa-miR-7703
- hsa-miR-877-3p
- hsa-miR-887-5p
- hsa-miR-939-3p
- hsa-miR-940

microRNA set: PIGR
